glycosaminoglycan biosynthetic process (GO:0006024)
Danio rerio, FishEnrichr library GO Biological Process GeneRIF Predicted zscore

Set type: genes predicted for the term from their co-expression with genes already linked to it

Genes (109):
mmp14b, sdc4, zbtb16a, notch3, kank3, serpine1, ajuba, socs3a, creb3l2, col1a1a, pdgfrb, loxl3b, slit3, spry4, tgfb3, tcf21, lamb1a, col18a1a, crabp2a, dlx5a, col1a1b, wt1a, hmcn2, jdp2b, hspg2,
mdka, piezo1, amotl2a, enpp2, cxcl18b, fosab, selenon, dlx2a, myh10, col12a1a, wls, plod1a, hey1, fgfr2, krt8, fn1a, ephb4b, egr1, crip2, egfra, ackr3b, hoxd4a, meis1b, itgb1a, dlx3b,
ltbp3, ednraa, crispld2, gli2b, prdm5, adgra2, pard6gb, col4a5, pdgfra, sparc, mmp14a, mmp2, itga8, igf2bp1, sox9a, myo1b, fermt2, frem1b, serpinh1b, hapln1a, dusp6, smo, jag1b, fzd7a, col4a6,
inppl1a, sec31a, net1, hgfa, gli2a, frem3, pcdh18b, fzd2, col2a1b, cdon, yap1, wnt5b, hes1, sdc2, igf2b, jam3b, lrp5, gpc4, fosl2, ehd1b, ccdc80, acvrl1, boc, lum, dpt,
smad1, fn1b, cav1, klf6a, cdh2, fbn3, sulf1, vclb, foxc1b
